Organism: Homo sapiens
Source: Rat Genome Database disease ontology annotations
Evidence codes: EXP inferred from experiment; IAGP association of genotype and phenotype; ISS sequence or structural similarity

Genes annotated directly (1):
- USH1C (USH1 protein network component harmonin): EXP from CTD PMID:12136232; IAGP from ClinVar; IAGP from OMIM; 23 more

Disease: Usher syndrome type 1C
An Usher syndrome type 1 that has material basis in homozygous or compound heterozygous mutation in the USH1C gene on chromosome 11p15.
Identifier: DOID:0110830
Synonyms: USH1C; Usher syndrome, Acadian variety; Usher syndrome type I Acadian variety; Usher syndrome type IC
Parent terms: is a Usher syndrome type 1
